GO term: positive regulation of shelterin complex assembly
Species: Homo sapiens
Database: Gene Ontology annotations
Description: Any process that activates or increases the frequency, rate or extent of shelterin complex assembly.
Identifier: GO:1904792
Synonyms: positive regulation of Pot1 complex assembly; positive regulation of Pot1-Tpz1 complex assembly; positive regulation of shelterin complex formation; positive regulation of telosome assembly; up regulation of Pot1 complex assembly; up regulation of Pot1-Tpz1 complex assembly
Parent terms: is a positive regulation of protein-containing complex assembly; is a regulation of shelterin complex assembly
Regulates: positively regulates shelterin complex assembly
Aspect: biological process
Evidence codes: IMP mutant phenotype

Genes annotated directly (1):
- TERF1 (telomeric repeat binding factor 1): involved in, IMP PMID:24270157
